Acyl-coa hydrolases (CHYD)
Drosophila melanogaster, FlyBase gene groups

Identifier: FBgg0001539
Parent terms: subgroup of Thiolester hydrolases (SHYD)

Members (9):
- Hibch (3-hydroxyisobutyryl-CoA hydrolase)
- CG1635 (uncharacterized protein)
- CG16985 (uncharacterized protein)
- Ppt2 (Palmitoyl-protein Thioesterase 2)
- CG13771 (uncharacterized protein)
- CG1638 (uncharacterized protein)
- CG1774 (uncharacterized protein)
- iPLA2-VIA (calcium-independent phospholipase A2 VIA)
- CG16986 (uncharacterized protein)
